ZNF41 (zinc finger protein 41)
Homo sapiens, ChEA3 tissue library, endocrine glands

Content: genes co-expressed with the factor in samples of this tissue

Co-expressed genes (300):
PDCD6IP RP11-835E18.4 AP1G1 POLR2B CNOT1 ZFYVE9 PPP4R3B PIK3R4 EIF4G2 SKIC3 APPL1 DENND11 FYCO1 ACTR8 CTNNA1 NCKAP1 USP7 PAFAH1B1 PPP1R3D GPR107 CDC42BPB COPA EXD2 MPDZ TOP2B
FAM120A WWC2 FAM199X ADAR AZIN1 AAGAB AP2B1 SPECC1L HDLBP LRP6 VWA8 NBR1 CTDSP2 ZBED8 TRIP12 UBR3 STT3B SOS1 SEL1L CAMSAP2 AP5M1 SCAF11 ZC3H4 EXOC7 DAG1
WAPL ZNF507 TCF20 ATP9A ENOX2 ARHGEF12 SLAIN1 PRRC2B PJA2 SMAD4 IPO8 POLR2M ATP2A2 RANBP2 SPTAN1 WDR35 PTPN11 ZDHHC5 RBL2 KTN1 PRDM10 PI4KA ZNF510 PARD3B FLNB
CATSPERE ZNF792 DMXL1 AKAP11 PRPF8 ATRN FAM8A1 TPR PEX5 PICALM TRAPPC10 TMEM248 MARF1 SEC23B TSSK4 ERCC6 RAPGEF1 WDFY3 POGK TBC1D5 DLG1 PIGV TGOLN2 AC090094.1 PUM2
EFCAB14 TM9SF2 CYFIP1 MAPKAP1 DOCK1 PALS1 MAPK14 USP9X MAGEE1 RGP1 KDM3B ARFGEF2 EFR3A TMEM168 OTUD4 PDGFC DDX3X SETBP1 TASOR USP32 HECTD1 HUWE1 CEP350 RNF38 RIPK1
BTBD7 RNF13 UTP14C ARHGAP35 NFE2L1 ZCCHC14 COG5 AGAP1 DNAJC13 BCL2L2 BCLAF1 ERLIN2 ATP2C1 FAM168A TASOR2 HK1 LARP1 CUL4B AFG3L2 SNRNP200 STK16 CCDC91 UNC119B MTOR ZC3H7B
RALGAPB STAT3 CREBBP SH3GLB1 GTF2I ZNF740 MYOF TATDN2 IFIH1 WDR7 KIAA0232 PIKFYVE URI1 KIF13A TRAK1 PPP4R1 XPC STK39 SHOC2 SACM1L NOMO3 AGPS SEPTIN2 ZFP69B ZMYM2
ATP8B1 MITF ZNF214 NNT USO1 RPTOR DDX42 RELCH CDC50A HERC3 TMTC2 RAB10 FBXL3 MFSD6 ATP11B NR2C2 PIGK IL6ST ARHGEF11 NFXL1 JAG1 ATE1 SOCS6 MON2 BRD2
CABIN1 PIK3R1 EDEM1 ZDHHC23 ARFGEF1 YLPM1 LYSMD3 EXOC5 DYNC1H1 GLYR1 BLTP2 FAF2 VSIG8 ZBTB39 TCF12 COPB1 JADE2 PRMT9 TMEM131 FNDC3A EIF4E3 DENND1B TAB2 GPR135 PRKD3
PDS5A CBX5 PIK3CA BLTP1 FHIP2A SART3 AP3B1 SH3D19 SMG6 PIGN SND1 FBXW11 SNX19 MTMR1 SP1 ARHGEF34P SLMAP GOPC SPCS3 RAF1 ALDH18A1 DIDO1 ADAM9 SYNCRIP SAP30L
ZMYND11 EXOC8 SCAF8 C6orf89 ERMP1 RHOQ TMX4 SPTBN1 G3BP1 DROSHA WAC RAB3GAP1 GPD2 RP11-632K20.7 PTPRJ DHX40 GFPT1 IQGAP1 TJP2 CTNND1 DENND4C PREPL SLAIN2 TDRD7 CCSER2
AXIN2 SMARCA2 SUN1 ABCD3 MTR NOP9 GSK3B PPM1B PTPN13 EIF4G3 CHIC1 EIF4B IPO11 PPM1L ZBED4 FAN1 SVIL TMLHE PTPN21 LANCL1 CMTM4 SMARCA5 VCL ATXN1L USP34
